Disease: epidermolysis bullosa simplex 5A Ogna type
Species: Rattus norvegicus
Database: Alliance of Genome Resources disease annotations
Description: An epidermolysis bullosa simplex characterized by skin blisters originating in the deepest areas of the basal cell cytoplasm just above the hemidesmosomes, skin bruising and that has material basis in heterozygous mutation in the PLEC1 gene on chromosome 8q24.
Identifier: DOID:0060736
Synonyms: EBS5A; EBS-O; EBSOG; Ebs-Og; epidermolysis bullosa simplex 1; epidermolysis bullosa simplex Ogna type
Parent terms: is a autosomal dominant disease; is a epidermolysis bullosa simplex
Evidence codes: IEA electronic annotation

Associated genes (1):
- Plec (plectin): implicated via orthology, IEA based on PLEC (Hsa), Plec (Mmu)
